RPS6KA1 (ribosomal protein S6 kinase A1)
Homo sapiens, KEA3, PTMsigDB library

Content: substrates from PTMsigDB

Substrates (44):
APAF1 ARHGAP31 BAD CARHSP1 CCT2 CDC25A CDC25B CDC25C CDC34 CHEK1 CIC CREB1 DAPK1 DEPTOR EEF2K EIF4B EPHA2 ESR1 FLNA FOS GMFB GSK3B ITGB4 LCP1 MAPK7
METTL1 MITF MXD1 NDRG2 NFKBIA NHERF1 OSTF1 PDCD4 RANBP3 RPS6 RPTOR SENP2 SLC9A1 SOS1 TSC2 UBR5 VASP WWC1 YBX1
